Organism: Homo sapiens
Source: MSigDB 2026.2.Hs, Human Phenotype Ontology

Members (5):
CD28, CD4, FLT3LG, ITPR3, RHOH

Gene list: HP_DISSEMINATED_CUTANEOUS_WARTS
Disseminated cutaneous warts. Multiple skin warts located in multiple parts of the body, e.g., neck, trunks, and extremities. [PMID:29730845]
Exact source: HP:0032215
